Micromonospora echinofusca: curated Gene Ontology annotations
Source: UniProt-GOA
Evidence codes: EXP inferred from experiment

guanylate cyclase activity (molecular function, GO:0004383)
- pycC (Uridylate cyclase): enables, EXP PMID:34644530
